# LOC399815

Organism: Homo sapiens
Source: miEAA, NPInter mature

microRNAs (6):
- hsa-miR-144-3p
- hsa-miR-139-3p
- hsa-miR-200a-5p
- hsa-miR-301a-3p
- hsa-miR-141-3p
- hsa-miR-3666
